Organism: Homo sapiens
Source: miEAA, GO Annotations indirect mature

microRNAs (61):
- hsa-miR-4284
- hsa-miR-4795-3p
- hsa-miR-450a-1-3p
- hsa-miR-526b-5p
- hsa-miR-30c-2-3p
- hsa-miR-4282
- hsa-miR-650
- hsa-miR-548x-3p
- hsa-miR-578
- hsa-miR-3613-3p
- hsa-miR-216a-3p
- hsa-miR-30c-1-3p
- hsa-miR-4733-5p
- hsa-miR-30b-3p
- hsa-miR-27a-3p
- hsa-miR-6785-5p
- hsa-miR-370-5p
- hsa-miR-3122
- hsa-miR-6511a-5p
- hsa-miR-4728-5p
- hsa-miR-6780a-5p
- hsa-miR-6883-5p
- hsa-miR-2467-3p
- hsa-miR-548aj-3p
- hsa-miR-944
- hsa-miR-6513-5p
- hsa-miR-548aq-3p
- hsa-miR-548ae-3p
- hsa-miR-1224-3p
- hsa-miR-1273h-5p
- hsa-miR-675-3p
- hsa-miR-7851-3p
- hsa-miR-27b-3p
- hsa-miR-183-5p
- hsa-miR-149-3p
- hsa-miR-548am-3p
- hsa-miR-6788-5p
- hsa-miR-3681-3p
- hsa-miR-3689a-3p
- hsa-miR-548j-3p
- hsa-miR-744-5p
- hsa-miR-3913-5p
- hsa-miR-3924
- hsa-miR-6799-5p
- hsa-miR-3689b-3p
- hsa-miR-3689c
- hsa-miR-3612
- hsa-miR-6779-5p
- hsa-miR-548ah-3p
- hsa-miR-3192-5p
- hsa-miR-216b-5p
- hsa-miR-4635
- hsa-miR-24-3p
- hsa-miR-490-3p
- hsa-miR-1827
- hsa-miR-887-5p
- hsa-miR-128-3p
- hsa-miR-1306-5p
- hsa-miR-7106-5p
- hsa-miR-4257
- hsa-miR-1910-3p

microRNA set: purine ribonucleotide catabolic process (GO:0009154)
